regulation of mRNA catabolic process
Arabidopsis thaliana, Gene Ontology annotations

Any process that modulates the rate, frequency, or extent of a mRNA catabolic process, the chemical reactions and pathways resulting in the breakdown of RNA, ribonucleic acid, one of the two main type of nucleic acid, consisting of a long, unbranched macromolecule formed from ribonucleotides joined in 3',5'-phosphodiester linkage.

Identifier: GO:0061013
Parent terms: is a regulation of catabolic process; is a regulation of gene expression; is a regulation of mRNA metabolic process
Regulates: regulates mRNA catabolic process
Child terms with annotated genes: regulation of mRNA stability (68); regulation of nuclear-transcribed mRNA poly(A) tail shortening (2); positive regulation of mRNA catabolic process (54); negative regulation of mRNA catabolic process (15); regulation of mitochondrial mRNA catabolic process (1)
Aspect: biological process
Evidence codes: IEA electronic annotation

Genes annotated directly (3):
- PAB2 (poly(A) binding protein 2): involved in, IEA
- PAB3 (poly(A) binding protein 3): involved in, IEA
- PAB5 (poly(A)-binding protein 5): involved in, IEA

Further genes annotated to more specific terms (68):
- LSM3B (Small nuclear ribonucleoprotein family protein)
- AT3G12640 (RNA binding (RRM/RBD/RNP motifs) family protein)
- AT5G62910 (RING/U-box superfamily protein)
- AT1G07705 (NOT2 / NOT3 / NOT5 family)
- ECT3 (evolutionarily conserved C-terminal region 3)
- ECT10 (evolutionarily conserved C-terminal region 10)
- PUM5 (pumilio 5)
- AT1G02080 (transcription regulator)
- AT5G10960 (Polynucleotidyl transferase, ribonuclease H-like superfamily protein)
- HESO1 (Nucleotidyltransferase family protein)
- LSM6B (Small nuclear ribonucleoprotein family protein)
- HEN1 (double-stranded RNA binding protein-related / DsRBD protein-like protein)
- AT2G45620 (Nucleotidyltransferase family protein)
- LSM2 (Small nuclear ribonucleoprotein family protein)
- AT2G24350 (RNA binding (RRM/RBD/RNP motifs) family protein)
- AT4G30900 (DNAse I-like superfamily protein)
- NRPD1A (nuclear RNA polymerase D1A)
- DCP2 (decapping 2)
- RDR2 (RNA-dependent RNA polymerase 2)
- ECT2 (evolutionarily conserved C-terminal region 2)
- PrfB3 (peptide chain release factor)
- UBA1A (RNA-binding (RRM/RBD/RNP motifs) family protein)
- LARP1a (LA RNA-binding protein)
- ATCTH (Zinc finger C-x8-C-x5-C-x3-H type family protein)
- HYL1 (dsRNA-binding domain-like superfamily protein)
- UBA2A (UBP1-associated protein 2A)
- VIP2 (VIRE2 interacting protein 2)
- AT5G12980 (Cell differentiation, Rcd1-like protein)
- AT1G77680 (Ribonuclease II/R family protein)
- AT1G61470 (Polynucleotidyl transferase, ribonuclease H-like superfamily protein)
- ECT1 (evolutionarily conserved C-terminal region 1)
- RAP (RAP)
- CAF1a (Polynucleotidyl transferase, ribonuclease H-like superfamily protein)
- AT5G60170 (RNA binding (RRM/RBD/RNP motifs) family protein)
- emb1644 (Small nuclear ribonucleoprotein family protein)
- AT1G31500 (DNAse I-like superfamily protein)
- AT3G22270 (Topoisomerase II-associated protein PAT1)
- AT4G14990 (Topoisomerase II-associated protein PAT1)
- AT1G06710 (Tetratricopeptide repeat (TPR)-like superfamily protein)
- AT1G15920 (Polynucleotidyl transferase, ribonuclease H-like superfamily protein)
- LSM3A (Small nuclear ribonucleoprotein family protein)
- ECT8 (evolutionarily conserved C-terminal region 8)
- AT2G32070 (Polynucleotidyl transferase, ribonuclease H-like superfamily protein)
- DCP1 (decapping 1)
- MRL1 (Pentatricopeptide repeat (PPR) superfamily protein)
- AT1G06450 (Polynucleotidyl transferase, ribonuclease H-like superfamily protein)
- AT2G17975 (zinc finger (Ran-binding) family protein)
- EMB2816 (Small nuclear ribonucleoprotein family protein)
- AT4G32430 (Pentatricopeptide repeat (PPR) superfamily protein)
- CAF1b (Polynucleotidyl transferase, ribonuclease H-like superfamily protein)
- AT3G45630 (RNA binding (RRM/RBD/RNP motifs) family protein)
- AT3G45760 (Nucleotidyltransferase family protein)
- AT1G80780 (Polynucleotidyl transferase, ribonuclease H-like superfamily protein)
- SAD1 (Small nuclear ribonucleoprotein family protein)
- AT1G27890 (Polynucleotidyl transferase, ribonuclease H-like superfamily protein)
- LSM1A (Small nuclear ribonucleoprotein family protein)
- PEL1 (Eukaryotic release factor 1 (eRF1) family protein)
- ECT5 (evolutionarily conserved C-terminal region 5)
- DCL1 (dicer-like 1)
- AT1G79090 (topoisomerase II-associated protein)
- AT1G27820 (Polynucleotidyl transferase, ribonuclease H-like superfamily protein)
- LSM6A (Small nuclear ribonucleoprotein family protein)
- ECT4 (evolutionarily conserved C-terminal region 4)
- CP29 (chloroplast RNA-binding protein 29)
- AT2G18940 (Tetratricopeptide repeat (TPR)-like superfamily protein)
- AT3G44240 (Polynucleotidyl transferase, ribonuclease H-like superfamily protein)
- AT1G74870 (RING/U-box superfamily protein)
- LSM1B (Small nuclear ribonucleoprotein family protein)
